Transcription factor: DDIT3 (DNA damage inducible transcript 3)
Species: Homo sapiens
Database: ChEA3 tissue library, breast
Content: genes co-expressed with the factor in samples of this tissue

Co-expressed genes (300):
GTPBP2 AARS1 ASNSP1 TRIB3 INHBE SESN2 RP11-540D14.8 ASNS HERPUD1 HYOU1 HSPA5 CYP2S1 YARS1 H1-0 NFKBIL1 SH3BGR MTHFD2 CEBPG GARS1 SARS1 ATF4 XPOT MARS1 CHAC1 SNHG32
BBC3 SLC3A2 GOT1 PCK2 OSGIN1 EIF1 OSER1 RNF187 SHMT2 FGF21 CARS1 BEX2 TCEA1 EIF4EBP1 TTC9C MED8 RAB3A RAB24 RP11-2C24.5 EFNA3 SRXN1 ADM2 CBX4 DNAJB11 HSPA9
ZFAND3 PLAC1 RP11-616M22.9 BLVRB FICD ALDOC SAT2 STX5 EMD JDP2 GNPDA1 CLGN GHITM MICB GRPEL2 OSBP SLC31A1 CCNB1IP1 FTH1 NOAZFP EOLA2 GTF2IRD1 RAB39B HOXC10 COX7A2L
BNIP1 TIMM9 TVP23C-CDRT4 LRRC73 HMX1 GZF1 PDRG1 UBC ULBP1 RNF41 ZNF581 GFPT1 CTC-422A18.2 CHRM4 ERICH2 PFDN2 ERP29 TMED7-TICAM2 POLR1H MANF ZNF77 MARCHF5 STYXL1 RP11-114F3.5 IFRD1
HAX1 GPT2 SEPHS2 SEMA4G MT1F PHF21A STK16 DHDH PYCR1 DLX4 MYG1 ASS1 RP9 STX3 GDF15 TMEM126A MKRN2 CERS1 HSPB8 IARS1 DNAJC25 RPS18 NFIL3 DRC10 CYSTM1
CEP85 KCMF1 RPL35A NAA10 ZNF821 PARL BUD31 DDIT4 SDF2L1 ADPRM ZFPL1 EOLA1 SERP1 DUSP13B TMED9 MRPL21 SYNGR3 BOD1 SIRT4 COA4 C6orf136 SSR2 DNASE2 ROM1 EDEM2
TMIE SQSTM1 ZFAND2A SMIM29 COPZ1 SEL1L SMIM20 KANSL2 ITPKA SLC1A5 DUSP12 BTF3L4P2 TMEM265 USP2 RP11-426L16.10 LSM10 IER5 EMC7 RNF181 PELO OXSM SPCS2 STAG3L4 FAM131C RBCK1
MRPS18B THAP1 NRBF2 SRPRA RP11-357K9.2 DDOST YRDC ALKBH1 YWHAEP1 ZNF263 ATP6V1G1P2 SLC7A11 PFDN6 PLD6 AK6 COX4I1 HOXC11 MID1IP1 SARNP CAMK2N2 POLR2H NXPH4 IFT43 TWNK NUPR1
DAP3 MRPL10 OR8G5 POFUT2 MAD2L2 LONP1 EAF1 STT3A SDHAF1 TMEM9 MAFG NFE2L1 LTAP1 MTFR1 POLR2C ZIC2 PREB DDX50 LRRC42 WHR1 GH1 BLVRA PSAT1 RSL24D1 GOLGA5
NTAQ1 ENTR1 ALKBH2 ATG13 AC145212.1 WDR25 COX14 GFER TGIF1 GLB1 CCDC59 RP11-561C5.4 DBP MORN2 NAA20 CSNK2A1 CDK7 CA11 VDAC2 LRIF1 FKBPL CCDC167 IL17RB NOB1 ATP5MC2
UQCC4 RPL37 SCML1 SNAI3 ESR2 RPS21 CHCHD2 COQ9 RP11-562I5.2 CSNK2B TMEM52 AC003005.4 HSPA1A DNAJA3 CLPSL2 EZHIP NACA ANAPC13 INTS12 FAM241B PRR13 EPOP RNF114 PDIA5 PDIA4
RAB9A YKT6 RAB5IF PHGDH UQCC2 CMTM8 SEC11C MED13L TXNDC12 MRPS18A UBXN1 ARL3 COX6A1 CIART CUTA FHL2 ZBTB21 MED30 ALG3 RPL41 DPAGT1 CASTOR1 MYL6B VPS37D AC226119.4
